Organism: Homo sapiens
Source: Human Phenotype Ontology gene annotations

Genes with this phenotype in their diseases (1):
- GRN (granulin precursor): neuronal ceroid lipofuscinosis 11 (OMIM:614706); GRN-related frontotemporal lobar degeneration with Tdp43 inclusions (OMIM:607485)

Phenotype: Decreased circulating progranulin concentration
The concentration of progranulin in the blood circulation is below the lower limit of normal.
Identifier: HP:6001187
Synonyms: Decreased progranulin concentration; Decreased progranulin level; Decreased progranulin level in blood; Reduced progranulin concentration; Reduced progranulin level; Reduced progranulin level in blood
Parent terms: is a Abnormal circulating protein concentration
